GO term: MAP kinase kinase kinase activity
Species: Arabidopsis thaliana
Database: Gene Ontology annotations
Description: Catalysis of the phosphorylation and activation of a MAP kinase kinase; each MAP kinase kinase can be phosphorylated by any of several MAP kinase kinase kinases.
Identifier: GO:0004709
Synonyms: MAPK/ERK kinase kinase activity; MEKK activity
Parent terms: is a protein serine/threonine kinase activity
Aspect: molecular function
Evidence codes: IBA biological aspect of ancestor; IDA direct assay; IEA electronic annotation; IMP mutant phenotype; ISS sequence or structural similarity

Genes annotated directly (6):
- EDR1 (Protein kinase superfamily protein): enables, IMP PMID:11114160; ISS PMID:11114160
- MAPKKK9 (mitogen-activated protein kinase kinase kinase 9): enables, IBA
- MEKK1 (MAPK/ERK kinase kinase 1): enables, IDA PMID:16211390; IDA PMID:23857079; IEA; IBA; 1 more
- NP1 (NPK1-related protein kinase 1): enables, IEA; ISS PMID:9263451
- NP2 (NPK1-related protein kinase 2): enables, IEA; ISS PMID:9263451
- VIK (VH1-interacting kinase): enables, IDA PMID:21838775

Genes annotated directly: enables, IEA (5):
NP3, MAPKKK16, MAPKKK18, MAPKKK20, MAPKKK17

Genes annotated directly: enables, IEA; IBA (4):
YDA, MAP3KA, MAPKKK5, MEKK3
